Organism: Mus musculus
Source: miEAA, GO Annotations indirect mature

microRNAs (27):
- mmu-miR-1187
- mmu-miR-1198-5p
- mmu-miR-136-5p
- mmu-miR-149-5p
- mmu-miR-17-5p
- mmu-miR-19b-3p
- mmu-miR-26a-5p
- mmu-miR-297a-5p
- mmu-miR-297b-5p
- mmu-miR-297c-5p
- mmu-miR-30e-5p
- mmu-miR-324-3p
- mmu-miR-377-3p
- mmu-miR-425-5p
- mmu-miR-466a-5p
- mmu-miR-466d-5p
- mmu-miR-466e-5p
- mmu-miR-466i-5p
- mmu-miR-466k
- mmu-miR-466l-3p
- mmu-miR-466l-5p
- mmu-miR-466p-5p
- mmu-miR-511-3p
- mmu-miR-5110
- mmu-miR-541-5p
- mmu-miR-675-3p
- mmu-miR-9-5p

microRNA set: taurine transport (GO:0015734)
